Organism: Rattus norvegicus
Source: Gene Ontology annotations
Aspect: biological process
Evidence codes: IBA biological aspect of ancestor; IEA electronic annotation; ISO sequence orthology

Genes annotated directly (5):
- Aipl1 (AIP like 1 HSP90 co-chaperone): acts upstream of or within, ISO
- Chrm1 (cholinergic receptor, muscarinic 1): involved in, ISO
- Pde6c (phosphodiesterase 6C): acts upstream of or within, ISO | involved in, ISO
- Gnat3 (G protein subunit alpha transducin 3): involved in, IBA
- Gnat1 (G protein subunit alpha transducin 1): involved in, IBA; IEA; ISO

Further genes annotated to more specific terms (8):
Gnat2 Gnb3 Grk1 Opn1mw Opn4 Pcp2 Rgs9 Rho

GO term: phototransduction, visible light
The sequence of reactions within a cell required to convert absorbed photons from visible light into a molecular signal. A visible light stimulus is electromagnetic radiation that can be perceived visually by an organism; for organisms lacking a visual system, this can be defined as light with a wavelength within the range 380 to 780 nm.
Identifier: GO:0007603
Synonyms: visual cascade; visual transduction
Parent terms: is a phototransduction; is a detection of visible light
Child terms with annotated genes: G protein-coupled opsin signaling pathway (10)
